Organism: Xenopus laevis
Source: Gene Ontology annotations
Aspect: molecular function
Evidence codes: IDA direct assay; IEA electronic annotation; ISS sequence or structural similarity

Genes annotated directly (4):
- ddx21.L (DEAD-box helicase 21 L homeolog): enables, ISS
- ddx21.S (DEAD-box helicase 21 S homeolog): enables, ISS
- nudt16.L (nudix hydrolase 16 L homeolog): enables, IDA PMID:15053875; IDA PMID:17567574; IDA PMID:18820299; ISS
- sde2.S (SDE2 telomere maintenance homolog (S. pombe) S homeolog): enables, ISS

Genes annotated directly: enables, IEA (5):
nop10.S, nop56.L, nop58.L, nop58.S, utp6.L

Further genes annotated to more specific terms (6):
- snu13.S (small nuclear ribonucleoprotein 13 S homeolog)
- snu13.L (small nuclear ribonucleoprotein 13 L homeolog)
- rrp9.L (to ribosomal RNA processing 9, U3 small nucleolar RNA binding protein L homeolog)
- rrp9.S (to ribosomal RNA processing 9, U3 small nucleolar RNA binding protein S homeolog)
- utp25.S (UTP25, small subunit processor component S homeolog)
- utp25.L (UTP25, small subunit processor component L homeolog)

GO term: snoRNA binding
Binding to a small nucleolar RNA.
Identifier: GO:0030515
Parent terms: is a RNA binding
Child terms with annotated genes: U3 snoRNA binding (4); box C/D sno(s)RNA binding (2)
